Organism: Homo sapiens
Source: Orphanet rare diseases and associated genes

Associated genes (1):
- GATA6 (GATA binding protein 6): disease-causing germline mutation(s) (loss of function), PMID:22158542 PMID:22962692

Disease: Pancreatic hypoplasia-diabetes-congenital heart disease syndrome
A rare, syndromic diabetes mellitus characterized by partial pancreatic agenesis, diabetes mellitus, and heart anomalies (including transposition of the great vessels, ventricular or atrial septal defects, pulmonary stenosis, or patent ductus arteriosis).
Identifier: ORPHA:2255
Parent terms: is a Rare syndromic intellectual disability without multiple congenital anomalies/dysmorphic syndrome; is a Rare genetic diabetes mellitus; is a Other rare diabetes mellitus
